TIM23 mitochondrial import inner membrane translocase complex
Homo sapiens, Gene Ontology annotations

The protein transport machinery of the mitochondrial inner membrane that typically transports proteins that possess a matrix-targeting N-terminal presequence. The TIM23 complex contains three essential Tim proteins: Tim17 and Tim23 are thought to build a preprotein translocation channel while Tim44 interacts transiently with the matrix heat-shock protein Hsp70 to form an ATP-driven import motor.

Identifier: GO:0005744
Synonyms: mitochondrial inner membrane pre-sequence translocase complex; mitochondrial inner membrane presequence translocase complex; Tim23 complex
Parent terms: is a inner mitochondrial membrane protein complex
Child terms with annotated genes: PAM complex, Tim23 associated import motor (7)
Aspect: cellular component
Evidence codes: IBA biological aspect of ancestor; IDA direct assay; IEA electronic annotation; IPI physical interaction; NAS non-traceable author statement; TAS traceable author statement

Genes annotated directly (16):
- SLC25A6 (solute carrier family 25 member 6): part of, TAS PMID:2541251
- PAM16 (presequence translocase associated motor 16): part of, NAS PMID:10339406; IEA
- TIMM17A (translocase of inner mitochondrial membrane 17A): part of, IDA PMID:10339406; NAS PMID:10339406; IDA PMID:30598479; IEA; 1 more
- ROMO1 (reactive oxygen species modulator 1): part of, NAS PMID:10339406; IDA PMID:30598479; IBA
- TIMM44 (translocase of inner mitochondrial membrane 44): part of, NAS PMID:10339406; IDA PMID:30598479
- HSPA9 (heat shock protein family A (Hsp70) member 9): part of, NAS PMID:10339406
- TIMM23 (translocase of inner mitochondrial membrane 23): part of, IDA PMID:10339406; NAS PMID:10339406; IDA PMID:30598479; IEA; 1 more
- GRPEL1 (GrpE like 1, mitochondrial): part of, NAS PMID:10339406
- TIMM50 (translocase of inner mitochondrial membrane 50): part of, NAS PMID:10339406; IPI with TIMM23 PMID:15044455; IDA PMID:30598479; IBA
- DNAJC15 (DnaJ heat shock protein family (Hsp40) member C15): part of, NAS PMID:10339406
- DNAJC19 (DnaJ heat shock protein family (Hsp40) member C19): part of, NAS PMID:10339406
- GRPEL2 (GrpE like 2, mitochondrial): part of, NAS PMID:10339406
- TIMM21 (translocase of inner mitochondrial membrane 21): part of, NAS PMID:10339406; IDA PMID:23260140; IDA PMID:30598479; IEA; 1 more
- TIMM10 (translocase of inner mitochondrial membrane 10): part of, TAS PMID:10552927
- TIMM23B (translocase of inner mitochondrial membrane 23 homolog B): part of, IEA; IBA
- TIMM17B (translocase of inner mitochondrial membrane 17B): part of, IDA PMID:10339406; NAS PMID:10339406; IDA PMID:30598479; IEA; 1 more
